NudC family (NUDC)
Homo sapiens, HGNC gene groups

References: PMID:26965524.

Identifier: HGNC group 1285

Members (4):
- NUDC (nuclear distribution C, dynein complex regulator)
- NUDCD1 (NudC domain containing 1)
- NUDCD2 (NudC domain containing 2)
- NUDCD3 (NudC domain containing 3)
